Organism: Homo sapiens
Source: Human Protein Atlas

Genes (485):
- GRIA4: (cell type enhanced, 901.0 nCPM)
- BAIAP3: (cell type enhanced, 140.9 nCPM)
- CHRNB2: (cell type enhanced, 4.6 nCPM)
- MAP1A: (cell type enhanced, 137.2 nCPM)
- TMPRSS7 (transmembrane serine protease 7): (cell type enhanced, 7.6 nCPM)
- NEGR1: (cell type enhanced, 1720.7 nCPM)
- FAXC: (cell type enhanced, 58.9 nCPM)
- RIMBP2: (cell type enhanced, 205.5 nCPM)
- EPHA3: (cell type enhanced, 300.2 nCPM)
- CEND1: (cell type enhanced, 20.9 nCPM)
- ZDHHC11B (zDHHC palmitoyltransferase 11B (putative)): (cell type enhanced, 82.1 nCPM)
- SAMD11: (cell type enhanced, 37.7 nCPM)
- PCDHB10: (cell type enhanced, 13.4 nCPM)
- MAP6: (cell type enhanced, 90.6 nCPM)
- RSPO3: (cell type enhanced, 36.4 nCPM)
- CHN1: (cell type enhanced, 213.1 nCPM)
- KCNJ3: (cell type enhanced, 996.3 nCPM)
- ST8SIA3: (cell type enhanced, 99.7 nCPM)
- NYAP2: (cell type enhanced, 207.8 nCPM)
- DPYD: (cell type enhanced, 1559.1 nCPM)
- NDNF (neuron derived neurotrophic factor): (cell type enhanced, 143.2 nCPM)
- SPON1 (spondin 1): (cell type enhanced, 161.9 nCPM)
- CACNA1H: (cell type enhanced, 41.1 nCPM)
- GABRB1: (cell type enhanced, 317.6 nCPM)
- OR1B1: (cell type enhanced, 2.4 nCPM)
- CACNA2D3: (cell type enhanced, 724.3 nCPM)
- SYT11: (cell type enhanced, 103.2 nCPM)
- NEXMIF: (cell type enhanced, 114.9 nCPM)
- FAM184A: (cell type enhanced, 292.7 nCPM)
- SNAP25: (cell type enhanced, 283.8 nCPM)
- CHST8: (cell type enhanced, 157.8 nCPM)
- ELAPOR2: (cell type enhanced, 217.9 nCPM)
- PRKACB: (cell type enhanced, 416.4 nCPM)
- PCDHB3: (cell type enhanced, 7.1 nCPM)
- GABRA4: (cell type enhanced, 24.4 nCPM)
- ST6GALNAC5: (cell type enhanced, 540.6 nCPM)
- AMER3: (cell type enhanced, 5.5 nCPM)
- ELAVL4: (cell type enhanced, 171.8 nCPM)
- DCX (doublecortin): (cell type enhanced, 21.6 nCPM)
- BSN (bassoon presynaptic cytomatrix protein): (cell type enhanced, 52.3 nCPM)
- MFSD6: (cell type enhanced, 282.7 nCPM)
- TMEM271: (cell type enhanced, 3.1 nCPM)
- TLL1: (cell type enhanced, 364.3 nCPM)
- PCDHA1: (cell type enhanced, 1.8 nCPM)
- DNAH6: (cell type enhanced, 299.0 nCPM)
- CAMK4: (cell type enhanced, 187.5 nCPM)
- SLC9A9: (cell type enhanced, 539.8 nCPM)
- SLCO5A1: (cell type enhanced, 271.0 nCPM)
- CRMP1: (cell type enhanced, 105.7 nCPM)
- KIF5A: (cell type enhanced, 41.3 nCPM)
- ILDR2: (cell type enhanced, 59.5 nCPM)
- VWDE: (cell type enhanced, 89.4 nCPM)
- CXXC4: (cell type enhanced, 90.2 nCPM)
- AGBL4: (cell type enhanced, 1335.1 nCPM)
- FPGT-TNNI3K: (cell type enhanced, 1.2 nCPM)
- GPRIN1: (cell type enhanced, 12.0 nCPM)
- C2orf15: (cell type enhanced, 2.0 nCPM)
- KY: (cell type enhanced, 67.5 nCPM)
- APCDD1L: (cell type enhanced, 44.7 nCPM)
- SYP: (cell type enhanced, 97.7 nCPM)
- GAL (galanin and GMAP prepropeptide): (group enriched, 666.4 nCPM)
- CCDC178: (cell type enhanced, 84.9 nCPM)
- OSBPL10: (cell type enhanced, 513.4 nCPM)
- SCG2: (cell type enhanced, 1184.6 nCPM)
- PNMA2: (cell type enhanced, 48.9 nCPM)
- KCNJ6: (cell type enhanced, 396.4 nCPM)
- PLEKHG5: (cell type enhanced, 45.4 nCPM)
- MMP23B: (cell type enhanced, 7.6 nCPM)
- EYA1: (cell type enhanced, 652.3 nCPM)
- ZNF860: (cell type enhanced, 32.0 nCPM)
- MYBPHL: (cell type enhanced, 6.8 nCPM)
- POLR3A: (cell type enhanced, 129.9 nCPM)
- KCNA4: (cell type enhanced, 28.1 nCPM)
- PCDHB1: (cell type enhanced, 17.3 nCPM)
- CAND2: (cell type enhanced, 29.7 nCPM)
- AUTS2: (cell type enhanced, 2209.8 nCPM)
- PDZD4: (cell type enhanced, 20.5 nCPM)
- CSMD2: (cell type enhanced, 86.0 nCPM)
- ZNF511-PRAP1: (cell type enhanced, 11.7 nCPM)
- PHYHIP: (cell type enhanced, 44.2 nCPM)
- SV2B: (cell type enhanced, 402.0 nCPM)
- SNTG2 (syntrophin gamma 2): (cell type enhanced, 614.1 nCPM)
- PCDHB11 (protocadherin beta 11): (cell type enhanced, 5.6 nCPM)
- LRRN2: (cell type enhanced, 93.5 nCPM)
- CLVS1: (cell type enhanced, 141.2 nCPM)
- SCN2A: (cell type enhanced, 184.4 nCPM)
- MANEAL: (cell type enhanced, 20.9 nCPM)
- TENM1: (cell type enhanced, 433.0 nCPM)
- ZNF334 (zinc finger protein 334): (cell type enhanced, 52.9 nCPM)
- TMEM121B: (cell type enhanced, 4.8 nCPM)
- PNMA8A: (cell type enhanced, 42.9 nCPM)
- ENSG00000290316: (cell type enhanced, 10.0 nCPM)
- RNF150: (cell type enhanced, 574.1 nCPM)
- JAKMIP2 (janus kinase and microtubule interacting protein 2): (cell type enhanced, 281.0 nCPM)
- SSC5D: (cell type enhanced, 77.3 nCPM)
- CDC50A: (cell type enhanced, 252.6 nCPM)
- LVRN: (cell type enhanced, 60.4 nCPM)
- TBX19: (cell type enriched, 634.5 nCPM)
- MSTN: (cell type enhanced, 4.3 nCPM)
- SYDE2 (synapse defective Rho GTPase homolog 2): (cell type enhanced, 86.2 nCPM)
- CRACDL (CRACD like): (cell type enhanced, 248.2 nCPM)
- TMEM255A: (cell type enhanced, 35.3 nCPM)
- UNC5A: (cell type enhanced, 22.2 nCPM)
- CNTN5: (cell type enhanced, 1464.5 nCPM)
- PCDH10: (cell type enhanced, 44.3 nCPM)
- SGCE: (cell type enhanced, 263.4 nCPM)
- TMEM178B: (cell type enhanced, 1488.8 nCPM)
- STOX2: (cell type enhanced, 882.6 nCPM)
- NT5E: (cell type enhanced, 175.9 nCPM)
- AMPH: (cell type enhanced, 187.2 nCPM)
- NAP1L3: (cell type enhanced, 29.9 nCPM)
- SEZ6L (seizure related 6 homolog like): (cell type enhanced, 92.8 nCPM)
- HFM1: (cell type enhanced, 487.7 nCPM)
- METTL25: (cell type enhanced, 201.2 nCPM)
- PRRT3: (cell type enhanced, 28.9 nCPM)
- ZBTB41: (cell type enhanced, 92.1 nCPM)
- CAMK2A: (cell type enhanced, 33.6 nCPM)
- SYT17: (cell type enhanced, 116.5 nCPM)
- CACNB2: (cell type enhanced, 1282.4 nCPM)
- TMEM117: (cell type enhanced, 1118.8 nCPM)
- GRIA2: (cell type enhanced, 517.9 nCPM)
- PCSK1N: (cell type enhanced, 1037.9 nCPM)
- CELSR3: (cell type enhanced, 11.3 nCPM)
- ZNF287 (zinc finger protein 287): (cell type enhanced, 21.2 nCPM)
- GALNT13: (cell type enhanced, 605.1 nCPM)
- CACNG2: (cell type enhanced, 174.3 nCPM)
- PSD: (cell type enhanced, 65.9 nCPM)
- PIANP: (cell type enhanced, 10.8 nCPM)
- KLHL1: (cell type enhanced, 511.1 nCPM)
- NFASC: (cell type enhanced, 231.2 nCPM)
- STRC: (cell type enhanced, 4.8 nCPM)
- CPE: (cell type enhanced, 711.1 nCPM)
- TMIE: (cell type enhanced, 6.7 nCPM)
- EEF1A2: (cell type enhanced, 84.1 nCPM)
- RASAL1: (cell type enhanced, 50.3 nCPM)
- HYOU1: (cell type enhanced, 35.9 nCPM)
- AP3B2: (cell type enhanced, 100.7 nCPM)
- PCDHB13: (cell type enhanced, 8.4 nCPM)
- KNDC1: (cell type enhanced, 124.6 nCPM)
- STAC: (cell type enhanced, 502.6 nCPM)
- LRRC66: (cell type enhanced, 17.9 nCPM)
- PTCHD1: (cell type enhanced, 39.2 nCPM)
- NRXN1: (cell type enhanced, 4225.1 nCPM)
- ZNF488: (cell type enhanced, 10.4 nCPM)
- NBEA: (cell type enhanced, 1313.4 nCPM)
- NAP1L2: (cell type enhanced, 20.4 nCPM)
- PNMA8C: (cell type enhanced, 7.8 nCPM)
- DMBX1: (cell type enhanced, 2.2 nCPM)
- STXBP5L: (cell type enhanced, 578.9 nCPM)
- ASXL3: (cell type enhanced, 206.8 nCPM)
- PCDHB12: (cell type enhanced, 13.4 nCPM)
- ENSG00000279983: (cell type enhanced, 21.9 nCPM)
- ADAMTSL2: (cell type enhanced, 21.7 nCPM)
- RAB3C: (cell type enhanced, 615.1 nCPM)
- MNX1: (cell type enhanced, 85.8 nCPM)
- RBFOX3: (group enriched, 360.0 nCPM)
- NALCN: (cell type enhanced, 326.5 nCPM)
- RET: (cell type enhanced, 36.2 nCPM)
- SYTL4: (cell type enhanced, 350.5 nCPM)
- FRMD3: (cell type enhanced, 823.1 nCPM)
- SYT14: (cell type enhanced, 267.2 nCPM)
- INSM1: (cell type enhanced, 50.1 nCPM)
- KCNK9 (potassium two pore domain channel subfamily K member 9): (cell type enhanced, 10.6 nCPM)
- TMTC2: (cell type enhanced, 840.2 nCPM)
- SRPK3: (cell type enhanced, 24.3 nCPM)
- MAPK10: (cell type enhanced, 1206.0 nCPM)
- MEI4: (cell type enhanced, 37.9 nCPM)
- ZNF737: (cell type enhanced, 61.0 nCPM)
- GRIK2: (cell type enhanced, 1125.5 nCPM)
- CPNE7: (cell type enhanced, 38.9 nCPM)
- PCSK1: (group enriched, 182.3 nCPM)
- STXBP1: (cell type enhanced, 227.6 nCPM)
- DYNC1I1: (cell type enhanced, 861.3 nCPM)
- OR10G3: (cell type enriched, 29.6 nCPM)
- CA8: (cell type enhanced, 432.3 nCPM)
- TCEAL2: (cell type enhanced, 86.7 nCPM)
- MICU3: (cell type enhanced, 217.7 nCPM)
- FUT9: (cell type enhanced, 244.4 nCPM)
- TSHZ1: (cell type enhanced, 197.0 nCPM)
- C14orf39: (cell type enhanced, 118.8 nCPM)
- ARHGEF9: (cell type enhanced, 252.6 nCPM)
- RADX: (cell type enhanced, 59.9 nCPM)
- GCK: (cell type enhanced, 75.2 nCPM)
- ZDHHC11: (cell type enhanced, 56.5 nCPM)
- IGSF9B: (cell type enhanced, 68.9 nCPM)
- NPTX2: (group enriched, 335.9 nCPM)
- CATSPER2: (cell type enhanced, 142.5 nCPM)
- SNTG1 (syntrophin gamma 1): (cell type enhanced, 452.2 nCPM)
- FILIP1 (filamin A interacting protein 1): (cell type enhanced, 340.6 nCPM)
- MTCL1: (cell type enhanced, 275.4 nCPM)
- MCOLN3: (cell type enhanced, 96.5 nCPM)
- DOCK3: (cell type enhanced, 658.5 nCPM)
- ETV1: (cell type enhanced, 232.5 nCPM)
- MAML3: (cell type enhanced, 1329.4 nCPM)
- CRB1: (cell type enhanced, 306.5 nCPM)
- SGCZ (sarcoglycan zeta): (cell type enhanced, 1756.1 nCPM)
- DACH2: (group enriched, 636.5 nCPM)
- EFR3B: (cell type enhanced, 100.3 nCPM)
- SYT16: (cell type enhanced, 69.4 nCPM)
- NAP1L5: (cell type enhanced, 28.8 nCPM)
- LMX1A: (group enriched, 711.3 nCPM)
- NPHP4 (nephrocystin 4): (cell type enhanced, 84.2 nCPM)
- ZBED8: (cell type enhanced, 18.5 nCPM)
- ADGRB3: (cell type enhanced, 1506.9 nCPM)
- FBLL1: (cell type enhanced, 6.3 nCPM)
- SERTM1: (cell type enhanced, 101.5 nCPM)
- ZMAT1: (cell type enhanced, 181.0 nCPM)
- DUSP26: (cell type enhanced, 43.8 nCPM)
- CLVS2: (cell type enhanced, 222.4 nCPM)
- KIAA2012: (cell type enhanced, 98.8 nCPM)
- CSRNP3 (cysteine and serine rich nuclear protein 3): (cell type enhanced, 650.5 nCPM)
- ADGRD2: (cell type enhanced, 21.2 nCPM)
- CASD1: (cell type enhanced, 252.2 nCPM)
- PTPRN: (cell type enhanced, 50.7 nCPM)
- JAG2: (cell type enhanced, 67.5 nCPM)
- PCBP3 (poly(rC) binding protein 3): (cell type enhanced, 568.8 nCPM)
- TNFRSF25: (cell type enhanced, 74.1 nCPM)
- HDAC9: (cell type enhanced, 1277.6 nCPM)
- SYT9 (synaptotagmin 9): (cell type enhanced, 80.4 nCPM)
- AIM2: (cell type enhanced, 344.8 nCPM)
- GABRB3: (cell type enhanced, 800.3 nCPM)
- MBLAC2: (cell type enhanced, 29.1 nCPM)
- DACH1: (cell type enhanced, 849.9 nCPM)
- FBXL16: (cell type enhanced, 19.0 nCPM)
- ADGRV1 (adhesion G protein-coupled receptor V1): (cell type enhanced, 752.0 nCPM)
- TMEM61 (transmembrane protein 61): (cell type enhanced, 70.8 nCPM)
- ABHD6: (cell type enhanced, 152.0 nCPM)
- CTXN3: (cell type enhanced, 13.6 nCPM)
- NRG3: (cell type enhanced, 3415.1 nCPM)
- LSM11: (cell type enhanced, 21.1 nCPM)
- ADGRA1: (cell type enhanced, 9.4 nCPM)
- PLPPR4: (cell type enhanced, 147.5 nCPM)
- SCN9A: (cell type enhanced, 202.7 nCPM)
- DPYSL5: (cell type enhanced, 73.0 nCPM)
- HIVEP3: (cell type enhanced, 516.2 nCPM)
- HS6ST3: (cell type enhanced, 481.1 nCPM)
- TUBA8: (cell type enhanced, 8.9 nCPM)
- RHBDL1: (cell type enhanced, 36.6 nCPM)
- DGKK: (cell type enhanced, 37.4 nCPM)
- CCK: (cell type enhanced, 90.0 nCPM)
- RPS6KA6: (cell type enhanced, 139.6 nCPM)
- KIAA0319: (cell type enhanced, 140.4 nCPM)
- NKAIN2: (cell type enhanced, 2378.6 nCPM)
- CAMK2B: (cell type enhanced, 278.3 nCPM)
- FGF13: (cell type enhanced, 433.2 nCPM)
- PPFIA2 (PPFI scaffold protein A2): (cell type enhanced, 1523.5 nCPM)
- CLDN9: (cell type enhanced, 39.4 nCPM)
- PAK5: (cell type enhanced, 265.5 nCPM)
- DNER: (cell type enhanced, 567.5 nCPM)
- HSPA13: (cell type enhanced, 79.3 nCPM)
- HCN1: (cell type enhanced, 705.0 nCPM)
- RTL5: (cell type enhanced, 25.1 nCPM)
- CACNA1D: (cell type enhanced, 671.0 nCPM)
- PAQR9 (progestin and adipoQ receptor family member 9): (cell type enhanced, 20.9 nCPM)
- JPH4 (junctophilin 4): (cell type enhanced, 81.7 nCPM)
- OPCML: (cell type enhanced, 2234.9 nCPM)
- SOX6: (cell type enhanced, 1892.0 nCPM)
- RIMS2: (cell type enhanced, 2249.2 nCPM)
- TMEM229B: (cell type enhanced, 38.9 nCPM)
- ZNF157 (zinc finger protein 157): (cell type enhanced, 9.3 nCPM)
- LIN28B: (cell type enhanced, 69.0 nCPM)
- INA: (cell type enhanced, 60.8 nCPM)
- MAGEE1: (cell type enhanced, 10.4 nCPM)
- KCTD17: (cell type enhanced, 34.4 nCPM)
- OSBPL6: (cell type enhanced, 324.8 nCPM)
- DGKB: (cell type enhanced, 1419.2 nCPM)
- KCNA3: (cell type enhanced, 29.2 nCPM)
- DHRS7C: (cell type enhanced, 5.0 nCPM)
- MACROD2: (cell type enhanced, 2219.1 nCPM)
- RALYL (RALY RNA binding protein like): (cell type enhanced, 958.4 nCPM)
- RGS11: (cell type enhanced, 26.5 nCPM)
- PCDHB15: (cell type enhanced, 6.1 nCPM)
- ASIC4: (cell type enhanced, 57.0 nCPM)
- GPR61 (G protein-coupled receptor 61): (cell type enhanced, 20.1 nCPM)
- AVPR1B: (cell type enriched, 56.8 nCPM)
- TCEAL6: (cell type enhanced, 12.3 nCPM)
- DCLK3: (cell type enhanced, 24.6 nCPM)
- PDE7A: (cell type enhanced, 611.7 nCPM)
- POLR3G: (cell type enhanced, 38.3 nCPM)
- EYA4 (EYA transcriptional coactivator and phosphatase 4): (cell type enhanced, 320.8 nCPM)
- ZC3H12B: (cell type enhanced, 509.3 nCPM)
- ABAT: (cell type enhanced, 152.3 nCPM)
- SMIM18: (cell type enhanced, 25.0 nCPM)
- ECEL1: (cell type enhanced, 10.7 nCPM)
- ZBTB49: (cell type enhanced, 32.1 nCPM)
- CDH22: (cell type enhanced, 55.5 nCPM)
- PCLO: (cell type enhanced, 740.7 nCPM)
- TIAM1: (cell type enhanced, 847.3 nCPM)
- PANX2: (cell type enhanced, 23.6 nCPM)
- NOVA2: (cell type enhanced, 29.1 nCPM)
- RORB: (cell type enhanced, 680.7 nCPM)
- STMN2: (cell type enhanced, 72.9 nCPM)
- BDNF: (cell type enhanced, 74.4 nCPM)
- RIPPLY2: (cell type enhanced, 9.0 nCPM)
- CHD7: (cell type enhanced, 373.1 nCPM)
- ATCAY: (cell type enhanced, 60.3 nCPM)
- PDZRN4: (cell type enhanced, 586.8 nCPM)
- TMEM130: (cell type enhanced, 228.3 nCPM)
- DCLK1: (cell type enhanced, 1061.1 nCPM)
- TBCEL-TECTA: (cell type enhanced, 2.8 nCPM)
- CDH20: (cell type enhanced, 394.8 nCPM)
- SCN3B: (cell type enhanced, 40.7 nCPM)
- SNAP91: (cell type enhanced, 359.9 nCPM)
- MTMR7: (cell type enhanced, 160.8 nCPM)
- PCDHGA1: (cell type enhanced, 24.2 nCPM)
- BCHE: (cell type enhanced, 90.0 nCPM)
- WNT16: (cell type enhanced, 6.1 nCPM)
- STK33: (cell type enhanced, 1775.2 nCPM)
- TMEM63C: (cell type enhanced, 26.6 nCPM)
- RUNDC3A: (cell type enhanced, 33.6 nCPM)
- CNTN3: (cell type enhanced, 325.6 nCPM)
- CYFIP2 (cytoplasmic FMR1 interacting protein 2): (cell type enhanced, 260.5 nCPM)
- KSR2: (cell type enhanced, 531.7 nCPM)
- ZFHX4: (cell type enhanced, 385.1 nCPM)
- MPP2: (cell type enhanced, 46.4 nCPM)
- NOL4L: (cell type enhanced, 217.2 nCPM)
- PHACTR3: (cell type enhanced, 116.3 nCPM)
- NRSN1: (cell type enhanced, 78.0 nCPM)
- MGAT4C (MGAT4 family member C): (cell type enhanced, 241.6 nCPM)
- GPC5: (cell type enhanced, 1891.3 nCPM)
- TPPP: (cell type enhanced, 38.9 nCPM)
- KCNG3: (cell type enhanced, 69.7 nCPM)
- ZFR2 (zinc finger RNA binding protein 2): (cell type enhanced, 86.4 nCPM)
- ADCY2 (adenylate cyclase 2): (cell type enhanced, 785.5 nCPM)
- PVALEF: (cell type enhanced, 5.5 nCPM)
- GCNT1: (cell type enhanced, 235.1 nCPM)
- DNAJC6: (cell type enhanced, 196.4 nCPM)
- KCNH8: (cell type enhanced, 377.5 nCPM)
- PLAGL1: (cell type enhanced, 480.4 nCPM)
- PPP2R2C: (cell type enhanced, 98.6 nCPM)
- ABCC8: (cell type enhanced, 66.2 nCPM)
- RAB3B (RAB3B, member RAS oncogene family): (cell type enhanced, 1074.8 nCPM)
- KRABD3: (cell type enhanced, 20.2 nCPM)
- CFC1: (cell type enhanced, 11.4 nCPM)
- KCNH2: (cell type enhanced, 49.9 nCPM)
- GJD2: (cell type enhanced, 5.3 nCPM)
- SFT2D2: (cell type enhanced, 246.1 nCPM)
- ASCL1: (cell type enhanced, 260.2 nCPM)
- CELF3: (cell type enhanced, 23.7 nCPM)
- POMC: (cell type enriched, 97131.2 nCPM)
- GAGE10: (cell type enhanced, 8.7 nCPM)
- PRICKLE1 (prickle planar cell polarity protein 1): (cell type enhanced, 245.3 nCPM)
- TNFRSF11A (TNF receptor superfamily member 11a): (cell type enhanced, 41.7 nCPM)
- ELAVL2: (cell type enhanced, 104.4 nCPM)
- RIMS1: (cell type enhanced, 767.8 nCPM)
- TBC1D8B: (cell type enhanced, 148.4 nCPM)
- PCDH9: (cell type enhanced, 1868.5 nCPM)
- NOVA1: (cell type enhanced, 708.7 nCPM)
- PAH (phenylalanine hydroxylase): (cell type enhanced, 102.3 nCPM)
- CNR1: (cell type enhanced, 73.8 nCPM)
- ASTN1: (cell type enhanced, 479.1 nCPM)
- CHRNE: (cell type enhanced, 65.4 nCPM)
- ZNF208: (cell type enhanced, 71.1 nCPM)
- KBTBD6 (kelch repeat and BTB domain containing 6): (cell type enhanced, 31.9 nCPM)
- CADM3: (cell type enhanced, 46.6 nCPM)
- PROX1: (cell type enhanced, 213.2 nCPM)
- FSBP: (cell type enhanced, 1.7 nCPM)
- UNC80: (cell type enhanced, 769.0 nCPM)
- MAPK8IP1: (cell type enhanced, 49.6 nCPM)
- NR0B1: (cell type enhanced, 6.8 nCPM)
- LRCH2: (cell type enhanced, 70.0 nCPM)
- SHTN1: (cell type enhanced, 439.8 nCPM)
- NYAP1: (cell type enhanced, 14.8 nCPM)
- ARPP21: (cell type enhanced, 352.1 nCPM)
- SCN3A: (cell type enhanced, 245.0 nCPM)
- ADAM22: (cell type enhanced, 225.9 nCPM)
- ACTL6B: (group enriched, 29.5 nCPM)
- SHISA9: (cell type enhanced, 572.4 nCPM)
- NALF1: (cell type enhanced, 7761.0 nCPM)
- KCNE4: (cell type enhanced, 43.4 nCPM)
- LRRC4B: (cell type enhanced, 32.3 nCPM)
- TUT4: (cell type enhanced, 707.8 nCPM)
- PLA2G4E: (cell type enhanced, 16.6 nCPM)
- CNTN1: (cell type enhanced, 588.3 nCPM)
- SYT4 (synaptotagmin 4): (cell type enhanced, 117.1 nCPM)
- RNFT2: (cell type enhanced, 41.9 nCPM)
- ATP8A2: (cell type enhanced, 656.6 nCPM)
- PEX5L: (cell type enhanced, 2463.9 nCPM)
- GABRG2: (cell type enhanced, 105.3 nCPM)
- GLRB: (cell type enhanced, 68.4 nCPM)
- RIMS4: (cell type enhanced, 21.4 nCPM)
- SALL2: (cell type enhanced, 23.3 nCPM)
- ZNF253 (zinc finger protein 253): (cell type enhanced, 70.4 nCPM)
- ELAPOR1: (cell type enhanced, 466.9 nCPM)
- SLC35E2B: (cell type enhanced, 79.1 nCPM)
- GHSR: (cell type enhanced, 17.5 nCPM)
- CADM2: (cell type enhanced, 4599.3 nCPM)
- DYNC2H1: (cell type enhanced, 481.2 nCPM)
- DZIP3: (cell type enhanced, 345.7 nCPM)
- NMNAT2: (cell type enhanced, 127.9 nCPM)
- HRK: (cell type enhanced, 21.6 nCPM)
- SLC22A17: (cell type enhanced, 160.3 nCPM)
- PGAP1: (cell type enhanced, 429.9 nCPM)
- SCN8A (sodium voltage-gated channel alpha subunit 8): (cell type enhanced, 194.7 nCPM)
- PCOLCE2: (cell type enhanced, 661.1 nCPM)
- MYEF2: (cell type enhanced, 229.0 nCPM)
- NR3C1: (cell type enhanced, 1168.5 nCPM)
- RAB39B: (cell type enhanced, 12.6 nCPM)
- P3H3 (prolyl 3-hydroxylase 3): (cell type enhanced, 45.9 nCPM)
- ZNF189: (cell type enhanced, 97.3 nCPM)
- WDR17: (cell type enhanced, 154.6 nCPM)
- HMGCLL1: (cell type enhanced, 113.7 nCPM)
- CACNA2D2: (cell type enhanced, 95.8 nCPM)
- RPGR: (cell type enhanced, 199.2 nCPM)
- BEST3: (cell type enhanced, 48.4 nCPM)
- PEG10: (cell type enhanced, 1028.1 nCPM)
- RGS6 (regulator of G protein signaling 6): (cell type enhanced, 741.2 nCPM)
- SV2A: (cell type enhanced, 34.9 nCPM)
- SCG3: (cell type enhanced, 143.0 nCPM)
- FGD5: (cell type enhanced, 54.7 nCPM)
- KCNH3: (cell type enhanced, 21.1 nCPM)
- PTN: (cell type enhanced, 947.1 nCPM)
- DCC: (cell type enhanced, 2012.7 nCPM)
- MARCHF1 (membrane associated ring-CH-type finger 1): (cell type enhanced, 581.3 nCPM)
- CDH12: (cell type enhanced, 466.2 nCPM)
- SLC6A17: (cell type enhanced, 75.0 nCPM)
- PHF21B: (cell type enhanced, 308.3 nCPM)
- TSPEAR: (cell type enhanced, 105.1 nCPM)
- KCND2 (potassium voltage-gated channel subfamily D member 2): (cell type enhanced, 1617.2 nCPM)
- UNC13A: (cell type enhanced, 121.6 nCPM)
- ARHGEF4: (cell type enhanced, 212.5 nCPM)
- KCNH5 (potassium voltage-gated channel subfamily H member 5): (cell type enhanced, 416.1 nCPM)
- PTPRN2 (protein tyrosine phosphatase receptor type N2): (cell type enhanced, 491.7 nCPM)
- CALY: (cell type enhanced, 165.1 nCPM)
- FFAR4: (cell type enhanced, 30.4 nCPM)
- XKR7 (XK related 7): (cell type enhanced, 8.7 nCPM)
- FLRT1: (cell type enhanced, 37.7 nCPM)
- GPC6: (cell type enhanced, 1145.3 nCPM)
- RTN1: (cell type enhanced, 435.9 nCPM)
- COL28A1: (cell type enhanced, 378.5 nCPM)
- CAMK2N2 (calcium/calmodulin dependent protein kinase II inhibitor 2): (cell type enhanced, 17.3 nCPM)
- NSG1 (neuronal vesicle trafficking associated 1): (cell type enhanced, 172.9 nCPM)
- NDRG4: (cell type enhanced, 153.5 nCPM)
- PCDHB4: (cell type enhanced, 17.9 nCPM)
- LHFPL4: (cell type enhanced, 67.9 nCPM)
- PRR36: (cell type enhanced, 11.7 nCPM)
- NEFM: (cell type enhanced, 114.9 nCPM)
- AHI1: (cell type enhanced, 1111.8 nCPM)
- IL5RA: (cell type enhanced, 23.0 nCPM)
- FSTL5: (cell type enhanced, 594.4 nCPM)
- GFOD1: (cell type enhanced, 163.6 nCPM)
- MAPK8IP2: (cell type enhanced, 40.7 nCPM)
- MAPK12: (cell type enhanced, 17.3 nCPM)
- KCNH7: (cell type enhanced, 928.1 nCPM)
- NNAT: (cell type enhanced, 863.3 nCPM)
- SLC4A8: (cell type enhanced, 192.4 nCPM)
- PLAG1: (cell type enhanced, 129.4 nCPM)
- CRACD: (cell type enhanced, 236.2 nCPM)
- CELF4: (cell type enhanced, 186.3 nCPM)
- CDC25B: (cell type enhanced, 62.1 nCPM)
- TOX2 (TOX high mobility group box family member 2): (cell type enhanced, 266.3 nCPM)
- IGSF1: (cell type enhanced, 23.9 nCPM)
- AKAP6: (cell type enhanced, 630.5 nCPM)
- ZNF483: (cell type enhanced, 222.3 nCPM)
- CPLX2: (cell type enhanced, 82.7 nCPM)
- HTR1B: (cell type enhanced, 1.6 nCPM)
- TTBK1: (cell type enhanced, 21.2 nCPM)
- KIF1A: (cell type enhanced, 212.1 nCPM)
- TAGLN3: (cell type enhanced, 75.0 nCPM)
- GPR158: (cell type enhanced, 201.2 nCPM)
- CRTAC1: (cell type enhanced, 87.2 nCPM)
- NEFL: (cell type enhanced, 98.6 nCPM)
- TMTC1: (cell type enhanced, 362.5 nCPM)
- ERBB4: (cell type enhanced, 2166.6 nCPM)
- NOL4: (cell type enhanced, 1001.4 nCPM)
- KCNB2: (cell type enhanced, 1310.8 nCPM)
- SEZ6L2: (cell type enhanced, 223.9 nCPM)
- MATR3: (cell type enhanced, 3.3 nCPM)
- SYN3: (cell type enhanced, 362.6 nCPM)
- GALNT8: (cell type enhanced, 31.9 nCPM)
- RUNX1T1: (cell type enhanced, 448.9 nCPM)
- CDK5R2 (cyclin dependent kinase 5 regulatory subunit 2): (cell type enhanced, 19.8 nCPM)
- DIRAS3: (cell type enhanced, 28.0 nCPM)
- CACNA2D1: (cell type enhanced, 2214.6 nCPM)
- SLC7A14 (solute carrier family 7 member 14): (cell type enhanced, 62.8 nCPM)
- FBXO16: (cell type enhanced, 226.9 nCPM)
- SH3GL2: (cell type enhanced, 316.8 nCPM)
- P2RX6: (cell type enhanced, 16.3 nCPM)
- PRDM5: (cell type enhanced, 149.0 nCPM)
- CDH7 (cadherin 7): (cell type enhanced, 210.8 nCPM)
- URB2: (cell type enhanced, 33.0 nCPM)
- NRCAM: (cell type enhanced, 769.9 nCPM)
- FAM171B: (cell type enhanced, 178.2 nCPM)
- ENSG00000289281: (cell type enhanced, 2.0 nCPM)
- PPM1L: (cell type enhanced, 1704.7 nCPM)

Gene class: Elevated expression in Corticotrophs (cell type)
